ANKHD1-EIF4EBP3 (Homo sapiens): relations recorded in curated interaction databases

ANKHD1-EIF4EBP3 interacts with HNRNPL (BioGRID) [PMID 28611215]; MOV10 (BioGRID) [PMID 22658674]; NXF1 (BioGRID) [PMID 22658674]; TOP3B (BioGRID) [PMID 35748872]; TRIM25 (BioGRID) [PMID 29117863]; VIRMA (BioGRID) [PMID 29507755].